TG(16:0/20:3n6/18:1(9Z))
Homo sapiens, Harmonizome dataset HMDB Metabolites of Enzymes

Link: http://www.hmdb.ca/metabolites/HMDB44341
Set type: metabolite
Association: protein-metabolite associations by manual literature curation
Measurement: association by literature curation

Genes (34):
APOA1, APOA4, APOA5, APOB, APOC3, APOE, CD36, CEL, CES1, CETP, CPT1A, CPT1B, CPT2, DGAT1, DGAT2, LIPA, LIPC, LIPE, LIPF, LIPG, LPL, MGLL, MOGAT1, MOGAT2, MOGAT3,
MTTP, P4HB, PLB1, PNLIP, PNLIPRP1, PNLIPRP2, PNPLA3, PNPLA4, SLC27A1
